Organism: Homo sapiens
Source: miEAA, miRPathDB GO Biological process mature

microRNAs (4):
- hsa-miR-376c-3p
- hsa-miR-885-5p
- hsa-miR-490-5p
- hsa-miR-125b-1-3p

microRNA set: negative regulation of systemic arterial blood pressure
